# blood vessel maturation

Organism: Sus scrofa
Source: Gene Ontology annotations
Aspect: biological process
Evidence codes: IBA biological aspect of ancestor; IEA electronic annotation

A developmental process, independent of morphogenetic (shape) change, that is required for a blood vessel to attain its fully functional state.

Genes annotated directly (3):
- S1PR1 (sphingosine-1-phosphate receptor 1): involved in, IEA
- RECK (reversion inducing cysteine rich protein with kazal motifs): involved in, IBA
- LYL1 (LYL1 basic helix-loop-helix family member): involved in, IEA

Identifier: GO:0001955
Parent terms: is a anatomical structure maturation; part of blood vessel development
